Set: myeloid progenitor cell differentiation
Species: Homo sapiens
Database: Harmonizome dataset GO Biological Process Annotations 2015
Description: The process in which a precursor cell type acquires the specialized features of a myeloid progenitor cell. Myeloid progenitor cells include progenitor cells for any of the myeloid lineages. (Gene Ontology, GO_0002318)
Link: http://amigo.geneontology.org/amigo/term/GO:0002318
Set type: biological process

Genes (7):
BRAF, FLT3, JAM3, KIT, MLF1, RUNX1, TET2
